Phenotype: Aplasia of the epiglottis
Species: Homo sapiens
Database: Human Phenotype Ontology gene annotations
Description: Absence of the epiglottis.
Identifier: HP:0008753
Synonyms: Absent epiglottis
Parent terms: is a Aplasia/Hypoplasia of the Epiglottis

Genes with this phenotype in their diseases (3):
- C2CD3 (C2 domain containing 3 centriole elongation regulator): orofaciodigital syndrome type 14 (OMIM:615948, 1/2); Orofaciodigital syndrome type 14 (ORPHA:434179, frequent)
- DYNC2LI1 (dynein cytoplasmic 2 light intermediate chain 1): short-rib thoracic dysplasia 15 with polydactyly (OMIM:617088, 1/3)
- EIF4A3 (eukaryotic translation initiation factor 4A3): Richieri Costa-Pereira syndrome (OMIM:268305)
